# NatB complex

Organism: Aspergillus nidulans FGSC A4
Source: Gene Ontology annotations
Aspect: cellular component
Evidence codes: IBA biological aspect of ancestor; IEA electronic annotation

A conserved complex that catalyzes the transfer of an acetyl group to the N-terminal residue of a protein acceptor molecule that has a Met-Glu, Met-Asp, Met-Asn, or Met-Met N-terminus. In Saccharomyces the complex includes Nat3p and Mdm20p.

Genes annotated directly (4):
- ANIA_04453 (MDM20/NAA25 family protein): part of, IBA
- ANIA_03828 (uncharacterized protein): part of, IBA
- pbsA: part of, IEA
- ANIA_02745 (peptide alpha-N-acetyltransferase complex B subunit NAT3): part of, IBA

Identifier: GO:0031416
Synonyms: N-terminal acetyltransferase B complex
Parent terms: is a N-terminal protein acetyltransferase complex
